# sodium,bicarbonate:chloride antiporter activity

Organism: Canis lupus familiaris
Source: Gene Ontology annotations
Aspect: molecular function
Evidence codes: IBA biological aspect of ancestor; IEA electronic annotation

Enables the transfer of a solute or solutes from one side of a membrane to the other according to the reaction chloride(in) + 2 hydrogencarbonate(out) + Na+(out) = chloride(out) + 2 hydrogencarbonate(in) + Na+(in).

Genes annotated directly (2):
- SLC4A9 (solute carrier family 4 member 9): enables, IEA
- SLC4A8 (solute carrier family 4 member 8): enables, IBA; IEA

Identifier: GO:0140892
Synonyms: sodium,hydrogencarbonate:chloride antiporter activity; sodium-dependent chloride/bicarbonate exchanger activity
Parent terms: is a sodium ion transmembrane transporter activity; is a metal cation:monoatomic cation antiporter activity; is a chloride:bicarbonate antiporter activity
